Disease: cranioectodermal dysplasia 3
Species: Mus musculus
Database: Alliance of Genome Resources disease annotations
Description: A cranioectodermal dysplasia that has material basis in homozygous mutation in the IFT43 gene on chromosome 14q24.
Identifier: DOID:0080805
Synonyms: CED3
Parent terms: is a cranioectodermal dysplasia
Evidence codes: IEA electronic annotation

Associated genes (1):
- Ift43 (intraflagellar transport 43): implicated via orthology, IEA based on IFT43 (Hsa)
